Organism: Mus musculus
Source: Mouse Genome Informatics, Mammalian Phenotype annotations of single-gene genotypes

Genes whose perturbation gives this phenotype (3):
- Atp11a (ATPase, class VI, type 11A): Atp11a<tm1a(KOMP)Wtsi>/Atp11a<tm1a(KOMP)Wtsi>
- Ehbp1l1 (EH domain binding protein 1-like 1): Ehbp1l1<tm1a(EUCOMM)Wtsi>/Ehbp1l1<tm1a(EUCOMM)Wtsi>
- Psph (phosphoserine phosphatase): Psph<tm1a(EUCOMM)Hmgu>/Psph<tm1a(EUCOMM)Hmgu>

Phenotype: absent olfactory nerve
absence of the first cranial nerve, which conveys the sense of smell
Identifier: MP:0013833
Synonyms: absent CN-I
Parent terms: is a abnormal olfactory nerve morphology
